Organism: Homo sapiens
Source: ChEA3 tissue library, adipose
Content: genes co-expressed with the factor in samples of this tissue

Co-expressed genes (300):
MAZ, ARMC5, ZBTB45, AMPD2, HGS, EDC4, WDR24, SPNS1, RECQL4, U47924.6, ASB6, MGAT2, SLC25A1P5, ATG101, MED27, CACFD1, PRPF31, TMEM256-PLSCR3, ZNF205, CENPN, DLG4, ORAI3, OGFOD2, TGFBR3L, RCN1,
RPS6KB2, GALNT2, CENPBD2P, RCC2, DNASE1L2, FSIP1, KLC2, MRGBP, WDR81, FKBP4, BANP, PPP1R9B, RAB43, RAMACL, FAM187A, CHMP6, FAM86HP, ZNF598, RNF126, AC093724.2, KCTD11, CAPN15, CSNK2A1, SLC4A2, MBLAC1,
CHSY3, TOMM40, RIOX1, PELO, NT5C1B, MAPKBP1, FBXW8, ZSWIM8, DENND2B, FAM86C1P, RCC1, FOXK2, CCNQ, GNPNAT1, KTI12, CCNF, SORD2P, NOP14, CDC42EP3, IER5L, NUTF2, H2BC12, RHOBTB2, PTPN9, EHMT2,
SACK1G, NUDT22, NACC1, CCDC86, ZNF629, SLC22A4, GRAMD1A, H3-7, FBXL22, TUBA1C, TRIOBP, SORD, RP11-10K17.3, E4F1, ALDH3B1, H2BP2, CH17-13I23.3, RAET1G, SCN8A, MICB, SNAPC1, FADD, ZNF574, KIAA1549L, RAB3A,
CCDC183, TMEM102, KDM8, GPSM1, NEURL4, LINC03124, MYADML2, MRPS2, TTLL1, LAPTM4B, SERPINH1, NBDY, CERS2, FTH1P8, SVIL2P, NCDN, ARHGAP39, BAHD1, MYL6B, VARS1, ZNF668, PMM2, PRMT5, FAM216A, ZFTA,
E2F4, GPR162, OVCA2, CHRNA5, SRA1, RAB11FIP5, PRIM2, MROH1, H1-12P, BRD3OS, ORAI1, PPP1R35, SIX5, CNIH2, ATXN7L3, TANGO6, NRXN2, ODF2, DEXI, NAA60, TCF3, ALKBH6, RPL13AP7, SLX1B, FAM86FP,
ADSL, PLCB3, KCTD17, TEN1-CDK3, RPL23AP65, EIF6, TMEM231, MC1R, P3H3, GRAMD1B, KRT8P46, CSNK1G2, ARHGEF18, NCS1, PRRT3, ZNRF2P2, SAP30, MRGPRF, RIN1, AP3D1, MLLT11, CANT1, MRPL36, SPINDOC, SUV39H1,
FAM110A, RP11-27I1.4, FTH1P16, ZFP41, RBM10, RP11-467J12.4, GLYATL1, TECPR2, KIF9, MANEAL, RP1-152L7.5, SAPCD2, MAPK8IP1, C6orf47, FGF14, SLX1A, TM9SF1, ABHD16A, METTL1, BEND3P3, NOMO2, NME2, KRT18P34, CARM1, LIAT1,
RBM4B, ZNF883, CTD-2331H12.8, PTMAP5, RP11-89K11.1, KCTD14, RABEP2, SYNJ2BP-COX16, NAB2, ALX3, XYLT2, UCK2, USP10, AHCY, POLDIP2, RAVER1, IFNWP19, LRRC37A15P, PSD, ADAT3, SLC9A3, CSNK1G1, RP11-264F23.1, TEN1, RP11-464D20.2,
TEKTIP1, HOMER3, TUBA3D, MTHFD1L, EEF1D, MIPEP, U2AF2, PRICKLE1, SCRIB, RP11-104G3.2, ELK1, RUSC1, ATE1OSP, WHR1, TMEM200C, PPP1R37, KATNIP, MYG1, LLGL1, RP11-301M17.1, RNF215, KRT8P47, RPL23AP53, ADAMTS7P4, IRF2BP1,
SEPTIN9, SH3BP1, DHX37, TRAF7, KDM4D, PPP5C, RP11-96L14.7, P4HB, AP2A1, AC108938.5, TBC1D3B, CDIPTOSP, GOLGA2P10, EXO5, TMED7-TICAM2, LRRC74BNL, TUBA1B, TSTD3P, TMEM98, LRRC59, ZKSCAN7, PYY2, KCNMA1, ZNF628, TSSK1B,
BCL7C, FKRP, SENP8, H3P4, HNRNPCP2, MKRN3, NLGN2, SIRT6, PDLIM4, MTA1, TRIM28, AC023908.1, RTL1, RP11-12A20.4, NIBAN2, PPP6R1, SH3GL1, RP11-145E5.5, ARHGDIA, PHKG2, SMURF2P1, DNAAF5, TBL3, MTX1, CTB-75G16.1

Transcription factor: FBXL19 (F-box and leucine rich repeat protein 19)
